IMP catabolic process
Mus musculus, Gene Ontology annotations

The chemical reactions and pathways resulting in the breakdown of IMP, inosine monophosphate.

Identifier: GO:0006204
Synonyms: IMP breakdown; IMP catabolism; IMP degradation
Parent terms: is a purine ribonucleotide catabolic process; is a purine ribonucleoside monophosphate catabolic process; is a IMP metabolic process
Aspect: biological process
Evidence codes: IDA direct assay; IEA electronic annotation; IMP mutant phenotype; ISO sequence orthology

Genes annotated directly (8):
- Nt5c (5',3'-nucleotidase, cytosolic): involved in, IDA PMID:10681516; IDA PMID:6301357
- Nt5c1a (5'-nucleotidase, cytosolic IA): involved in, IEA; ISO PMID:11133996
- Nt5c2 (5'-nucleotidase, cytosolic II): involved in, IEA; ISO PMID:21873433
- Pnp (purine-nucleoside phosphorylase): involved in, IMP PMID:11783524; ISO PMID:6771276
- Uox (urate oxidase): involved in, IDA PMID:16462750
- Urad (ureidoimidazoline (2-oxo-4-hydroxy-4-carboxy-5) decarboxylase): involved in, IDA PMID:16462750
- Urah (urate (5-hydroxyiso-) hydrolase): involved in, IDA PMID:16462750
- Xdh (xanthine dehydrogenase): involved in, IDA PMID:8064675; IEA; ISO PMID:1619276
